Spirosoma linguale DSM 74: curated Gene Ontology annotations
Source: UniProt-GOA
Evidence codes: EXP inferred from experiment

4-hydroxyproline epimerase activity (molecular function, GO:0047580)
- Slin_1478 (4-hydroxyproline 2-epimerase): enables, EXP PMID:24980702

histidinol-phosphatase activity (molecular function, GO:0004401)
- hisB (Histidine biosynthesis bifunctional protein HisB): enables, EXP PMID:25848029

phosphoglycerol geranylgeranyltransferase activity (molecular function, GO:0047294)
- Slin_5644 (Geranylgeranylglyceryl phosphate synthase): enables, EXP PMID:24684232
